Organism: Homo sapiens
Source: Harmonizome dataset Pathway Commons Protein-Protein Interactions
Set type: interacting protein
Association: protein-protein associations from low-throughput or high-throughput protein-protein interaction data
Measurement: association by data aggregation

Genes (1):
- MPP3 (MAGUK p55 scaffold protein 3)

Gene list: IDUA
iduronidase, alpha-L-. This gene encodes an enzyme that hydrolyzes the terminal alpha-L-iduronic acid residues of two glycosaminoglycans, dermatan sulfate and heparan sulfate. This hydrolysis is required for the lysosomal degradation of these glycosaminoglycans. Mutations in this gene that result in enzymatic deficiency lead to the autosomal recessive disease mucopolysaccharidosis type I (MPS I). [provided by RefSeq, Jul 2008] (NCBI Entrez Gene Database, 3425)
Link: http://www.ncbi.nlm.nih.gov/gene/3425
